# Charcot-Marie-Tooth disease axonal type 2Q

Organism: Caenorhabditis elegans
Source: Alliance of Genome Resources disease annotations
Evidence codes: IEA electronic annotation

A Charcot-Marie-Tooth disease type 2 that has material basis in a heterozygous loss-of-function mutation in the DHTKD1 gene on chromosome 10p14.

Associated genes (1):
- ogdh-2 (Transketolase-like pyrimidine-binding domain-containing protein;putative 2-oxoadipate dehydrogenase complex component E1 homolog): implicated via orthology, IEA based on DHTKD1 (Hsa), Dhtkd1 (Mmu), Oadh (Dme)

Identifier: DOID:0110170
Synonyms: autosomal dominant Charcot-Marie-Tooth disease type 2Q; axonal Charcot-Marie-Tooth disease, autosomal dominant, type 2Q; Charcot-Marie-Tooth neuropathy, type 2Q; CMT2Q
Parent terms: is a Charcot-Marie-Tooth disease type 2; is a autosomal dominant disease
